GO term: long-chain (3S)-3-hydroxyacyl-CoA dehydrogenase (NAD+) activity
Species: Gallus gallus
Database: Gene Ontology annotations
Description: Catalysis of the reaction: a long-chain (3S)-3-hydroxy fatty acyl-CoA + NAD+ = a long-chain 3-oxo-fatty acyl-CoA + H+ + NADH. A long-chain fatty acid has an aliphatic tail containing 13 to 22 carbons.
Identifier: GO:0016509
Parent terms: is a (3S)-3-hydroxyacyl-CoA dehydrogenase (NAD+) activity
Aspect: molecular function
Evidence codes: IBA biological aspect of ancestor; IEA electronic annotation

Genes annotated directly (2):
- EHHADH (enoyl-CoA hydratase and 3-hydroxyacyl CoA dehydrogenase): enables, IEA
- HADHA (hydroxyacyl-CoA dehydrogenase/3-ketoacyl-CoA thiolase/enoyl-CoA hydratase (trifunctional protein), alpha subunit): enables, IEA; IBA
